Organism: Homo sapiens
Source: MSigDB 2026.2.Hs, GO biological process

Members (1677):
ABCB1, ABCC8, ABI1, ABL1, ACE, ACE2, ACER2, ACER3, ACTB, ACTL6A, ACTL6B, ACVR1C, ACVRL1, ADAM10, ADAM17, ADAMTS1, ADAMTS8, ADARB1, ADGRB1, ADGRG1, ADIPOQ, ADORA1, ADORA2A, ADORA3, ADRA1A,
ADRA1D, ADRA2A, AGER, AGGF1, AGO3, AGT, AGTR1, AHR, AIF1, AIMP1, AKIRIN1, AKNA, AKR1C2, AKR1C3, AKT1, AKT3, ALDH1A2, ALK, ALKBH3, ALOX15B, ALOX5, AMBN, AMELX, ANG, ANGPT1,
ANKRD45, ANXA1, APC, APELA, APLN, APLNR, APOD, APOE, APOH, APP, APPL2, AQP1, AQP11, AR, AREG, ARG1, ARG2, ARHGEF2, ARID2, ARIH2, ARNT, ARNT2, ARTN, ASCL2, ASH2L,
ATAD5, ATF2, ATF3, ATF5, ATG101, ATG13, ATM, ATOH8, ATP5F1A, ATP5IF1, ATP8A2, ATRAID, AVP, AVPR1A, AVPR1B, AVPR2, AXIN2, AZGP1, B2M, B4GALT7, BAD, BAK1, BAMBI, BAP1, BCAR3,
BCHE, BCL2, BCL6, BCL6B, BCL7A, BCL7B, BCL7C, BEX4, BGLAP, BICRA, BICRAL, BIRC2, BIRC5, BIRC6, BIRC7, BLOC1S2, BMI1, BMP10, BMP2, BMP4, BMP5, BMP6, BMP7, BMPER, BMPR1A,
BMPR1B, BMPR2, BNC1, BNIPL, BOK, BOP1, BRAT1, BRCA2, BRD9, BRICD5, BST1, BST2, BTBD10, BTC, BTG1, BTG2, BTG3, BTG4, BTK, BTLA, BTN2A2, BTN3A1, C1orf56, C5AR1, C6orf89,
C8orf17, CA3, CACNB4, CACUL1, CADM4, CALCA, CALR, CAMP, CAPN1, CAPNS1, CARM1, CARTPT, CASC11, CASK, CASR, CAV1, CAV2, CAV3, CBFA2T3, CBX8, CCAR1, CCDC117, CCDC88A, CCDC88B, CCKBR,
CCL11, CCL14, CCL19, CCL2, CCL23, CCL24, CCL26, CCL3L3, CCL5, CCL8, CCN1, CCN3, CCN4, CCN6, CCNA2, CCNB1, CCND1, CCND2, CCNE1, CCPG1, CCR2, CCR3, CD180, CD19, CD1D,
CD200, CD209, CD22, CD24, CD274, CD276, CD28, CD300A, CD320, CD33, CD34, CD38, CD3E, CD4, CD40, CD40LG, CD46, CD47, CD55, CD6, CD70, CD74, CD79A, CD81, CD86,
CDC20, CDC25A, CDC25B, CDC25C, CDC42, CDC6, CDC7, CDC73, CDCA7, CDCA7L, CDH13, CDH3, CDK1, CDK10, CDK2, CDK3, CDK4, CDK5RAP3, CDK6, CDK9, CDKN1A, CDKN1B, CDKN1C, CDKN2A, CDKN2B,
CDKN2C, CDKN2D, CDKN3, CDX2, CEACAM1, CEACAM6, CEBPA, CEBPB, CELF1, CEMP1, CEP131, CEP43, CER1, CERS2, CFAP100, CFLAR, CGA, CGREF1, CGRRF1, CHD5, CHERP, CHP2, CHRD, CHRM1, CHRNA10,
CHRNA7, CHRNB2, CIB1, CITED1, CITED2, CLC, CLCF1, CLDN1, CLDN18, CLDN19, CLDN3, CLDN5, CLEC11A, CLEC12B, CLEC7A, CLECL1, CLMN, CLU, CNBP, CNMD, CNN1, CNOT6, CNOT6L, CNOT7, CNOT8,
CNTF, CNTFR, CNTNAP2, COL18A1, COL3A1, COL4A3, COPS8, COPS9, CR1, CR2, CREB1, CREB3, CRIPTO, CRK, CRKL, CRLF1, CRLF2, CRP, CRTAM, CSF1, CSF1R, CSF2, CSF2RA, CSF2RB, CSF3,
CSF3R, CSK, CSNK2A1, CSNK2A3, CSNK2B, CTBP1, CTBP2, CTCF, CTF1, CTLA4, CTNNB1, CTNNBIP1, CTPS1, CUL3, CUL4A, CUL4B, CX3CL1, CX3CR1, CXCL1, CXCL10, CXCL11, CXCL12, CXCL5, CXCL8, CXCL9,
CXCR2, CXCR3, CYBA, CYP1B1, CYP27B1, DAB2, DAB2IP, DBF4B, DCAF12, DCAF4, DCT, DDAH1, DDB1, DDIT3, DDR2, DDRGK1, DDX20, DDX41, DEAF1, DELEC1, DERL2, DHCR24, DHPS, DHRS2, DHX9,
DICER1, DIO3, DIPK2A, DIS3L2, DISC1, DISP3, DIXDC1, DLC1, DLEC1, DLG1, DLG3, DLG5, DLL1, DLL4, DLX3, DLX5, DMD, DMRT1, DNAJA2, DNAJA3, DNAJB2, DNMT1, DOCK7, DOCK8, DPP4,
DRC4, DRD2, DSC1, DSG2, DUSP1, DUSP10, DUX4, DVL2, DYNAP, E2F1, E2F3, EAPP, EBI3, ECM1, ECRG4, EDN1, EDN2, EDN3, EDNRA, EDNRB, EEF1E1, EEF2, EFEMP2, EFNB2, EGF,
EGFL7, EGFR, EGR1, EGR3, EGR4, EID2, EIF2AK1, EIF2AK2, ELANE, ELAVL1, ELF4, ELN, EMC10, EMD, EMILIN1, EMILIN2, EML1, EMP2, ENG, ENPEP, ENPP3, ENPP7, EPCAM, EPGN, EPHA2,
EPHA4, EPHB1, EPHB2, EPO, EPPK1, EPS15, ERAS, ERBB2, ERBB3, ERBB4, EREG, ERN1, ERRFI1, ESM1, ESRRB, ETS1, ETV3, ETV6, EXTL3, EZH2, F2R, F2RL1, F3, FABP3, FABP4,
FABP6, FABP7, FADD, FAP, FASLG, FASTKD4, FBLN1, FBLN5, FBXO5, FBXW7, FBXW8, FCGR2B, FCGR3A, FCRL3, FER, FERMT1, FERMT2, FES, FEZF1, FEZF2, FGF1, FGF10, FGF13, FGF16, FGF17,
FGF18, FGF19, FGF2, FGF20, FGF21, FGF22, FGF23, FGF3, FGF4, FGF5, FGF6, FGF7, FGF8, FGF9, FGFBP1, FGFR1, FGFR2, FGFR3, FGFR4, FGL1, FIGNL1, FKTN, FLCN, FLNA, FLT1,
FLT3, FLT3LG, FLT4, FN1, FNTB, FOLR2, FOS, FOSL1, FOXC1, FOXE3, FOXJ1, FOXJ2, FOXM1, FOXO4, FOXP1, FOXP3, FPGS, FRZB, FSHB, FTH1, FTO, FUT3, FUZ, FXYD2, FZD3,
FZD7, FZD9, FZR1, GAB2, GABBR1, GAL, GAPT, GAREM1, GAS6, GATA2, GATA3, GATA6, GCNT2, GDF2, GDF5, GDF9, GDNF, GDPD2, GFAP, GHR, GHRH, GHRHR, GHRL, GHSR, GID8,
GJA1, GKN1, GKN2, GKN3P, GLCE, GLI1, GLMN, GLP2R, GLUL, GML, GNAI2, GNL3, GNRH1, GPBAR1, GPC3, GPER1, GPLD1, GPNMB, GPR15LG, GPR183, GPX1, GREM1, GRK5, GRM5, GRN,
GSDME, GSTP1, GTPBP4, H2AC4, H2AC6, H2AC8, HAND2, HAS2, HAVCR2, HBEGF, HCK, HCLS1, HDAC1, HDAC2, HDAC4, HEATR1, HELLS, HELZ, HES1, HES5, HGS, HHEX, HHLA2, HIF1A, HILPDA,
HLA-A, HLA-DMB, HLA-DPA1, HLA-DPB1, HLA-DRB1, HLA-E, HLA-G, HMGA1, HMGA2, HMGB1, HMGB2, HMGN5, HMOX1, HNF4A, HNRNPU, HOOK3, HOXC10, HP1BP3, HPGD, HPN, HPSE, HRAS, HRG, HSPA1A, HSPA1B,
HSPD1, HTN3, HTR1A, HTR1B, HTR2A, HTR2B, IAPP, ICAM3, ICOSLG, ID2, IDH2, IER5, IFI35, IFIT3, IFITM1, IFNB1, IFNG, IFNK, IFNL1, IFNLR1, IGF1, IGF1R, IGF2, IGFBP2, IGFBP3,
IGFBP5, IGFBP6, IGFBP7, IGHE, IHH, IKZF3, IL10, IL10RA, IL10RB, IL11, IL11RA, IL12A, IL12B, IL12RB1, IL12RB2, IL13, IL13RA2, IL15, IL17A, IL17RA, IL17RB, IL18, IL1A, IL1B, IL2,
IL20RA, IL20RB, IL21, IL22RA1, IL23A, IL23R, IL24, IL25, IL26, IL27, IL27RA, IL2RA, IL2RB, IL2RG, IL3, IL31RA, IL33, IL34, IL3RA, IL4, IL4I1, IL5, IL5RA, IL6, IL6R,
IL6ST, IL7, IL7R, IL9, IL9R, INCA1, ING1, ING4, ING5, INHA, INHBA, INS, INSL4, INSM1, INSR, IRAK1, IRAK4, IRF1, IRF2, IRF6, IRS1, IRS2, ISL1, ITGA1, ITGA2,
ITGA4, ITGAV, ITGAX, ITGB1BP1, ITGB3, JAG1, JAG2, JAK2, JAML, JCAD, JTB, JUN, JUNB, JUND, JUP, KANK1, KANK2, KAT2B, KAT7, KCNA1, KCNA5, KCNH1, KCNK2, KDF1, KDM1A,
KDM2B, KDM4C, KDR, KIF14, KIF20B, KIT, KITLG, KLF10, KLF11, KLF13, KLF4, KLF5, KLF9, KLHL41, KLK8, KMT2D, KRAS, KRIT1, KRT2, KRT4, KRT6A, KSR1, LACRT, LAMB1, LAMC1,
LAMC2, LAPTM5, LARP1, LBH, LDLRAP1, LDOC1, LEF1, LEP, LEPR, LGALS3, LGALS9, LGALS9B, LGALS9C, LGMN, LHX2, LIF, LIFR, LIG4, LILRB1, LILRB2, LILRB4, LIN28A, LINC00941, LINC01134, LMBR1L,
LMNA, LOXL2, LRG1, LRP2, LRP5, LRRK2, LST1, LTA, LTBP3, LTF, LTK, LYN, MAGED1, MAGI2, MAP2K1, MAP2K5, MAP3K7, MAP4K1, MAPK1, MAPK15, MAPK3, MAPK8IP1, MARCHF7, MARVELD3, MATK,
MAZ, MCC, MDK, MDM2, MDM4, MEAK7, MECOM, MED1, MED25, MEF2C, MEF2D, MEGF10, MEIS1, MEIS2, MEIS3, MEIS3P1, MELK, MFN2, MIF, MINAR1, MIOS, MIR1-1, MIR101-1, MIR10A, MIR10B,
MIR125A, MIR125B1, MIR126, MIR129-1, MIR1290, MIR1298, MIR130A, MIR132, MIR133A1, MIR133B, MIR134, MIR135B, MIR137, MIR138-1, MIR140, MIR141, MIR143, MIR145, MIR146A, MIR149, MIR152, MIR15A, MIR15B, MIR16-1, MIR17,
MIR181A2, MIR181B1, MIR181C, MIR182, MIR185, MIR193A, MIR195, MIR199A1, MIR199B, MIR19B1, MIR200B, MIR204, MIR205, MIR208A, MIR20A, MIR20B, MIR21, MIR214, MIR218-1, MIR22, MIR221, MIR222, MIR223, MIR2355, MIR23A,
MIR24-1, MIR26A1, MIR27A, MIR27B, MIR29A, MIR29B1, MIR29C, MIR301A, MIR30B, MIR30C2, MIR30E, MIR320A, MIR320B1, MIR320B2, MIR320C1, MIR320C2, MIR320D1, MIR320D2, MIR320E, MIR329-1, MIR335, MIR339, MIR342, MIR34A, MIR34B,
MIR34C, MIR361, MIR362, MIR372, MIR378A, MIR410, MIR424, MIR448, MIR449A, MIR4632, MIR483, MIR486-1, MIR487B, MIR492, MIR494, MIR495, MIR497, MIR499A, MIR503, MIR509-1, MIR515-1, MIR519D, MIR520A, MIR520H, MIR548C,
MIR590, MIR638, MIR657, MIR665, MIR675, MIR711, MIR873, MIR892B, MIR9-1, MIR93, MIR96, MIR98, MIRLET7B, MKI67, MLXIPL, MMP12, MMP14, MMP2, MMP9, MMRN2, MN1, MNAT1, MNDA, MORC3, MPL,
MRPS27, MS4A1, MSN, MST1R, MSTN, MSX1, MTSS1, MUS81, MUSTN1, MVD, MVP, MYB, MYC, MYD88, MYDGF, MYO16, MYOCD, MYOG, MZB1, N4BP2L2, NAA35, NAA60, NACA, NACC1, NACC2,
NAMPT, NANOG, NANOGP1, NANOGP8, NAP1L1, NCCRP1, NCK1, NCK2, NCKAP1L, NDRG1, NDRG4, NDUFS2, NEAT1, NEGR1, NELFB, NELL1, NES, NEURL1, NF1, NF2, NFATC2, NFIB, NFKBIZ, NGF, NGFR,
NHERF1, NIBAN2, NKX2-5, NKX2-6, NKX3-1, NKX6-1, NLGN2, NLRC3, NMB, NMBR, NME1, NME2, NMI, NOD2, NODAL, NOG, NOP2, NOS3, NOTCH1, NOTCH2, NOTCH3, NOX1, NOX4, NOX5, NPM1,
NPPC, NPR1, NPR2, NPR3, NPY, NPY5R, NR1D1, NR2E1, NR2F2, NR4A1, NR4A3, NR5A2, NRARP, NRAS, NRBP1, NRG1, NRP1, NRP2, NTF3, NTRK1, NTRK2, NTRK3, NUAK1, NUDT6, NUMB,
NUMBL, NUP62, NUPR1, NUPR2, NUS1, OCSTAMP, ODAM, OGFOD1, OGN, OPRM1, OR51E2, OSM, OSMR, OSR1, OSR2, OTUD6B, OVOL2, OVOL3, P2RY6, P3H1, P3H2, P3H3, PAFAH1B1, PAK1, PAK5,
PARP10, PAWR, PAX2, PBRM1, PCM1, PCYT1A, PDCD10, PDCD1LG2, PDCD4, PDCD6, PDCL3, PDE1A, PDE9A, PDF, PDGFA, PDGFB, PDGFC, PDGFD, PDGFRA, PDGFRB, PDK1, PDPK1, PDPN, PDS5B, PDX1,
PENK, PER2, PES1, PEX2, PF4, PGF, PHB1, PHF14, PHF7, PHIP, PIAS1, PID1, PIK3CA, PIK3CD, PIK3CG, PIK3R1, PIM1, PIM2, PINX1, PITX2, PITX3, PKD2, PKHD1, PLA2G1B, PLA2G2A,
PLA2G2D, PLA2G2F, PLA2G5, PLAAT4, PLAG1, PLCG1, PLPP1, PLXNB1, PLXNB2, PLXNB3, PML, PMP22, PNP, POC1B, PODN, POLR3G, POR, POU1F1, POU3F2, POU3F3, PPARD, PPARG, PPARGC1A, PPM1D, PPP1CC,
PPP1R16B, PPP1R9B, PPP2R5C, PPP3CA, PPP3CB, PRAME, PRAMEF1, PRAMEF10, PRAMEF11, PRAMEF12, PRAMEF13, PRAMEF14, PRAMEF15, PRAMEF17, PRAMEF18, PRAMEF19, PRAMEF2, PRAMEF20, PRAMEF22, PRAMEF25, PRAMEF26, PRAMEF27, PRAMEF33, PRAMEF4, PRAMEF5,
PRAMEF6, PRAMEF7, PRAMEF8, PRAMEF9, PRC1, PRDX1, PRDX3, PRKAA1, PRKAR1A, PRKCA, PRKCH, PRKCI, PRKD1, PRKD2, PRKDC, PRKG1, PRKRA, PRKX, PRL, PRLR, PRNP, PROK1, PROK2, PROX1, PRTN3,
PTEN, PTGFR, PTGIR, PTHLH, PTK2, PTK2B, PTN, PTPN1, PTPN11, PTPN14, PTPN2, PTPN22, PTPN6, PTPRC, PTPRJ, PTPRK, PTPRM, PTPRN, PTPRU, PTPRZ1, PYCARD, RAB10, RAB25, RAC2, RACGAP1,
RAF1, RAP1GAP, RAPGEF2, RARA, RARG, RARRES1, RASAL3, RASGRP1, RASSF10, RB1CC1, RBBP4, RBFOX2, RBM38, RBM5, RBP4, RBPJ, RBPMS2, RBX1, RC3H1, REG1A, REG1B, REG3A, REG3G, RELA, RERG,
RETNLB, RGCC, RGS5, RHBDF1, RHBDF2, RHOA, RHOG, RICTOR, RIPK3, RIPOR2, RNF10, RNF126, RNF139, RNF187, RNF41, RNF43, ROBO1, ROR1, RORA, RPL23, RPRD1B, RPS15A, RPS4X, RPS6, RPS6KA1,
RPS6KA2, RPTOR, RREB1, RTKN2, RTN4, RUNX1, RUNX3, RXFP2, RYK, S100A11, S100A6, S100B, S1PR1, S1PR2, S1PR3, SAAL1, SACK1A, SACK1B, SACK1D, SAPCD2, SASH3, SAV1, SBNO1, SCAND3, SCG2,
SCGB3A1, SCIN, SCN5A, SCRIB, SCX, SDC4, SDCBP, SDCBP2, SDR16C5, SEMA5A, SERPINB1, SERPINB7, SERPINF2, SERTAD1, SETD4, SETMAR, SF1, SFRP1, SFRP2, SFRP4, SFRP5, SGPP2, SH2B3, SH3BP4, SH3RF1,
SHANK2, SHC1, SHCBP1, SHH, SHMT2, SHOC2, SINHCAF, SIRPG, SIRT1, SIRT2, SIRT6, SIX1, SIX2, SIX3, SIX4, SIX5, SKI, SLAMF1, SLC11A1, SLC16A2, SLC20A1, SLC25A27, SLC25A33, SLC25A5, SLC26A2,
SLC2A4, SLC35F6, SLC39A5, SLC39A9, SLC4A2, SLC6A4, SLC7A1, SLC7A5, SLURP1, SMAD3, SMAD4, SMAD6, SMAD7, SMARCA2, SMARCA4, SMARCC1, SMARCD1, SMARCD3, SMIM22, SMYD2, SNAI2, SOD2, SOS1, SOX10, SOX11,
SOX15, SOX4, SOX5, SOX8, SOX9, SP1, SPARC, SPDYA, SPEG, SPHK1, SPIN4, SPINT1, SPN, SQLE, SQSTM1, SRF, SRPK2, SRSF6, SS18, SSBP3, SSR1, SST, SSTR1, SSTR2, SSTR3,
SSTR4, SSTR5, ST18, STAMBP, STAT1, STAT2, STAT3, STAT4, STAT5A, STAT5B, STAT6, STC1, STK11, STRN, STX3, STX4, STXBP4, SULF1, SULT2B1, SYF2, SYNJ2BP, TAC1, TACR1, TACSTD2, TAF6,
TAFA1, TAFA5, TARM1, TBC1D8, TBCK, TBRG1, TBX1, TBX2, TBX20, TBX3, TBX5, TCF3, TCF7L2, TCFL5, TCIRG1, TEAD3, TEK, TENM1, TENT5B, TERT, TES, TESC, TFAP2A, TFAP2B, TFAP2C,
TFAP2D, TFAP2E, TFAP4, TFDP1, TFRC, TGFA, TGFB1, TGFB1I1, TGFB2, TGFB3, TGFBI, TGFBR1, TGFBR2, TGFBR3, TGM1, THAP1, THAP12, THBS1, THBS4, THORLNC, THPO, TIAL1, TIAM1, TIE1, TIMP1,
TINF2, TIPIN, TIRAP, TJP1, TLR9, TMEM115, TMEM119, TMEM127, TMEM131L, TMEM14B, TMEM196, TMEM250, TMIGD1, TMIGD2, TMIGD3, TNF, TNFAIP3, TNFRSF11A, TNFRSF13B, TNFRSF13C, TNFRSF14, TNFRSF1B, TNFRSF21, TNFRSF4, TNFRSF8,
TNFRSF9, TNFSF12, TNFSF13, TNFSF13B, TNFSF14, TNFSF18, TNFSF4, TNFSF8, TNFSF9, TNMD, TNS2, TOB1, TOB2, TOX, TP53, TP53I11, TP53INP1, TP63, TP73, TPD52, TPD52L2, TPM1, TRAF3IP2, TRAF6, TRAPPC14,
TREM2, TRIB1, TRIM3, TRIM32, TRIM71, TRNP1, TRPC5, TRPM4, TSC1, TSC2, TSC22D1, TSHR, TSLP, TSPAN31, TSPO, TSPYL5, TTK, TWIST1, TWSG1, TXNIP, TYK2, TYROBP, UBE2L3, UFL1, UHRF1,
ULK1, UMOD, USP13, USP17L2, USP28, USPL1, UTP20, VASH1, VASH2, VAV1, VAV3, VCAM1, VDR, VEGFA, VEGFB, VEGFC, VEGFD, VGLL4, VHL, VIP, VIPR1, VSIG4, VSIR, VSTM2A, VTCN1,
WARS1, WDR6, WDR62, WNK2, WNT1, WNT10B, WNT16, WNT2, WNT2B, WNT3, WNT3A, WNT5A, WNT7A, WNT7B, WNT9A, WT1, WWC1, WWC2, WWC3, WWTR1, XBP1, XCL1, XRCC5, XRCC6, YAP1,
YJEFN3, YME1L1, YPEL5, YTHDF2, YY1AP1, ZBTB17, ZBTB49, ZBTB7B, ZBTB7C, ZFP36, ZFP36L1, ZFPM2, ZNF16, ZNF268, ZNF304, ZNF324, ZNF335, ZNF416, ZNF503, ZNF580, ZNF609, ZNF703, ZNF777, ZNRF3, ZP3,
ZP4, ZPR1

Gene set: GOBP_CELL_POPULATION_PROLIFERATION
cell population proliferation
Exact source: GO:0008283
